Organism: Homo sapiens
Source: ChEA3 tissue library, circulatory
Content: genes co-expressed with the factor in samples of this tissue

Co-expressed genes (300):
PRXL2B, TARBP2, SPINDOC, EDC4, PKN3, DNAAF5, GALE, RPUSD1, CCAR2, TRIM47, TAF6L, NADK, DDX39A, MAPK11, DGKZ, ELMO3, URM1, ELAC2, ATXN7L3, LYPLA2, TMEM109, RGS19, PPP5C, DYNC2I2, NELFB,
MBD3, NUP62, DDX56, TMEM39B, TRIM28, RITA1, MTG1, CD2BP2, GAS2L1, SMG5, TOP3B, RANGAP1, SMARCB1, REPIN1, CHTF18, MAPK12, RAC3, TUFM, AGAP3, RABEP2, MEN1, SPOUT1, SENP3, DCAF15, DUS1L,
ETNK2, FBXL19, GORASP1, TBCD, SSBP4, ARPC1B, MAP4K2, DHX30, HSF1, TRABD, DHX34, NTHL1, TOMM40L, ZNF282, C1orf35, GTF2H4, TRAP1, SCRIB, SMARCD1, STK25, PSMD3, SMPD4, MRPL38, ZFYVE19, MRPS2,
U2AF2, RPS2, CXXC1, SLC37A4, ESS2, RAB35, SRRT, ZNF598, JPT1, DDX54, GSDMD, MED24, FSD1, TEAD4, SHKBP1, SSNA1, RBM38, GNL1, GRK2, ZNF768, GRAP, PEX10, TELO2, WRAP73, SIPA1,
CSNK1G2, MEPCE, SARS2, MIIP, UBE2J2, FHOD1, LIG1, PRPF19, ACTG1, RABL6, ZNF205, GIT1, TCF3, CHMP6, GPX1, DUS3L, RTEL1, PPP1R35, INTS11, CDC34, CDC37, DCTPP1, DECR2, OVCA2, GTPBP6,
TRMT1, INPP5E, APH1A, POLRMT, RBM42, PRELID1, SH2D3C, INTS15, S100A16, TNIP2, TMEM102, ANAPC2, PIM3, LIMD2, FPGS, AUP1, IMPDH1, PUF60, UCKL1, RPP25, CHTF8, RBM10, CARD10, UBQLN4, VSIG2,
THAP4, RP11-104G3.2, CMTM3, PPP4C, DPH2, PGAP6, KDM8, MRPL11, POLD1, TXNRD2, RFXANK, LRRC14, VPS72, RNF31, THEM6, KATNB1, MAP3K11, PMF1, STOML2, XKR8, GFER, EML3, CCDC17, ARMC6, PPCDC,
SLX9, NDOR1, WDR5, SLC16A5, POLR2E, PIAS4, EGLN2, BRAT1, MRPL9, YJU2, PPP2R5D, CYTH2, LRRC45, FANCG, RPL7A, E4F1, IFRD2, NUBP2, TBC1D13, INTS9, MFNG, BRPF1, ADAT3, RPL19, UNG,
RHOC, INO80E, RNF40, DDX28, DBN1, GPS1, UBE2I, RUSC1, PTBP1, THOC6, UBTD1, VARS2, CAD, EIF4H, MOV10, PYCR2, CTB-50L17.10, MCAT, ZGPAT, ESAM, RNF220, BCAR1, RNF25, HOXA1, CCDC86,
CFL1, FLAD1, SGTA, CCDC137, RAB11FIP3, HGH1, RPL29, CORO7, CLPP, STIP1, HTRA2, CPSF1, FLII, PGBD1, ATG4B, EFHD2, TBL3, TMEM177, DHX16, TCOF1, IRAK1, FAAP100, EFTUD2, ARHGEF1, GNB2,
EIF2B5, ICAM2, ULK3, LYL1, MAF1, TAFAZZIN, CPTP, STARD3, NOC4L, PPP1R14B, RASIP1, ALYREF, BTBD6, MON1A, ARSL, HYAL2, THOP1, HGS, INTS5, COQ9, NAGPA, SART1, PEX14, DDX23, NPLOC4,
DBNDD1, PRR14, USP39, BRMS1, CEP131, PDGFB, TSPAN17, ARMC5, AP1B1, TUSC2, YARS2, RNF166, ZC4H2, SAPCD2, FZR1, ADAM15, TACO1, PSMC5, PARVB, L3MBTL2, WDR18, RCE1, GBX2, NSMCE4A, ZNF512B

Transcription factor: E2F4 (E2F transcription factor 4)
